Organism: Caenorhabditis elegans
Source: WormBase anatomy annotations

Genes expressed here (4):
- fbxl-4 (F-box domain-containing protein): WBPaper00005281
- nud-2 (Protein nud-2): uncertain, WBPaper00005281
- unc-53 (Adapter protein unc-53;Calponin-homology (CH) domain-containing protein): WBPaper00005353
- mls-1 (T-box transcription factor mls-1): WBPaper00005080

Structure: vm2
Vulval muscle 2
Identifier: WBbt:0004855
Parent terms: is a vulval muscle, type 2
